Set: TG(20:3(5Z,8Z,11Z)/22:5(4Z,7Z,10Z,13Z,16Z)/20:4(5Z,8Z,11Z,14Z))
Species: Homo sapiens
Database: Harmonizome dataset HMDB Metabolites of Enzymes
Link: http://www.hmdb.ca/metabolites/HMDB51272
Set type: metabolite
Association: protein-metabolite associations by manual literature curation
Measurement: association by literature curation

Genes (34):
APOA1, APOA4, APOA5, APOB, APOC3, APOE, CD36, CEL, CES1, CETP, CPT1A, CPT1B, CPT2, DGAT1, DGAT2, LIPA, LIPC, LIPE, LIPF, LIPG, LPL, MGLL, MOGAT1, MOGAT2, MOGAT3,
MTTP, P4HB, PLB1, PNLIP, PNLIPRP1, PNLIPRP2, PNPLA3, PNPLA4, SLC27A1
